H3K4me3_Adipose Nuclei (part 2 of 2)
Homo sapiens, Harmonizome dataset Roadmap Epigenomics Histone Modification Site Profiles

Set type: histone modification site profile
Association: gene-histone modification site profile associations by modification of histone near gene in cell or tissue
Measurement: histone DNA-binding by ChIP-seq

Genes, continued:
MMAB, MMS19, MMS22L, MMUT, MNX1, MOAP1, MOB3A, MOB4, MOCOS, MOCS3, MON1B, MORN2, MOSPD1, MOXD1, MPHOSPH10, MPHOSPH6, MPI, MPLKIP, MPND, MPP3, MPPE1, MPV17L, MPV17L2, MPZL3, MRAP2,
MRFAP1, MRM2, MRNIP, MROH8, MRPL1, MRPL11, MRPL12, MRPL13, MRPL15, MRPL16, MRPL18, MRPL2, MRPL20, MRPL24, MRPL3, MRPL30, MRPL36, MRPL39, MRPL4, MRPL45, MRPL45P2, MRPL46, MRPL47, MRPL55, MRPL58,
MRPL9, MRPS10, MRPS11, MRPS12, MRPS14, MRPS16, MRPS18A, MRPS21, MRPS23, MRPS25, MRPS27, MRPS33, MRPS35, MRPS5, MRPS7, MRPS9, MSANTD2, MSANTD4, MSH3, MSI2, MSMO1, MSTO1, MSTO2P, MT1A, MT1DP,
MT1F, MT2A, MTAP, MTBP, MTCP1, MTERF1, MTERF2, MTERF4, MTF1, MTFR1L, MTFR2, MTG2, MTHFD2L, MTHFS, MTHFSD, MTIF2, MTMR10, MTMR9, MTMR9LP, MTNAP1, MTRES1, MTREX, MTRF1, MTRFR, MTSS2,
MTTP, MTX1, MTX2, MTX3, MUSTN1, MUTYH, MVK, MX1, MX2, MXD3, MXD4, MYBBP1A, MYBL1, MYCBP, MYCBPAP, MYCL, MYCNOS, MYD88, MYH10, MYH11, MYH7B, MYLK, MYO1D, MYO5B, MYO5C,
MYO7A, MYOCD, MYOM3, MYRF, MZT1, MZT2A, MZT2B, N4BP2, NAA40, NAA50, NAA60, NACAD, NACC2, NAGPA, NALF1, NANP, NAP1L2, NAP1L3, NAP1L5, NAPB, NAPEPLD, NAPRT, NARS2, NAT10, NAV3,
NBAS, NBPF1, NBPF3, NBR1, NBR2, NCAM2, NCAPD2, NCAPG2, NCAPH2, NCBP2, NCBP3, NCDN, NCK1, NCLN, NCOA7, NCS1, NDE1, NDOR1, NDP, NDRG3, NDST4, NDUFA10, NDUFA12, NDUFA13, NDUFA2,
NDUFA6, NDUFA7, NDUFA9, NDUFAB1, NDUFAF1, NDUFAF2, NDUFAF3, NDUFAF4, NDUFAF6, NDUFAF7, NDUFAF8, NDUFB11, NDUFB4, NDUFB5, NDUFB7, NDUFS1, NDUFS3, NDUFS4, NDUFS8, NDUFV1, NDUFV3, NECAB1, NECAB3, NECTIN1, NECTIN3,
NEDD1, NEDD4, NEFL, NEGR1, NEIL2, NEIL3, NEK10, NEK2, NEK4, NEK9, NELFB, NEMP1, NEMP2, NEO1, NEU3, NEURL2, NEURL4, NFASC, NFATC3, NFE2, NFKBIB, NFS1, NFXL1, NGDN, NHEJ1,
NHLRC1, NHLRC2, NHLRC3, NHLRC4, NHSL2, NHSL3, NICN1, NICOL1, NIF3L1, NIFK, NIN, NINL, NIPA1, NIPAL1, NIPSNAP1, NIT2, NKAIN2, NKAIN3, NKAPD1, NKD1, NKIRAS1, NKRF, NKX2-1, NKX3-1, NKX6-1,
NLN, NLRP14, NME1, NME1-NME2, NME4, NME5, NME6, NMI, NMNAT1, NMNAT3, NMRAL2P, NMU, NOC2L, NOG, NOL11, NOL4, NOL4L, NOL6, NOL7, NOL8, NOM1, NOP2, NOP9, NPAS2, NPAT,
NPC2, NPM2, NPM3, NPNT, NPPC, NPR2, NPY5R, NQO1, NR1H3, NR2C1, NR2C2, NR2F6, NRBP2, NRDE2, NRG1, NRG4, NRIP3, NRK, NRXN2, NSA2, NSL1, NSMCE1, NSMCE2, NSMF, NSUN5,
NT5C1A, NT5C3A, NT5C3B, NT5DC2, NTAQ1, NTHL1, NTRK3, NUB1, NUBP2, NUCB2, NUCLEOLIN, NUDCD2, NUDT1, NUDT11, NUDT12, NUDT13, NUDT14, NUDT16, NUDT16L2P, NUDT17, NUDT2, NUDT21, NUDT22, NUDT5, NUDT6,
NUDT7, NUDT8, NUF2, NUFIP1, NUMA1, NUP133, NUP188, NUP205, NUP214, NUP35, NUP54, NUP58, NUP62CL, NUP85, NUP93, NUSAP1, NVL, NWD2, NXNL2, NXPH2, NYAP1, OBI1, OCEL1, ODAD4, ODC1,
ODR4, OFD1, OGDH, OGDHL, OGFOD1, OGFOD3, OGG1, OGN, OLA1, OMD, ONECUT1, OPA3, OPHN1, OPLAH, OPRK1, OR2L13, ORAI2, ORC1, ORC3, ORC4, ORC5, ORMDL1, OSBP2, OSBPL1A, OSBPL6,
OSCP1, OSGEPL1, OSM, OSR2, OSTC, OSTM1, OTUB2, OTUD4, OTUD6B, OTULINL, OXCT1, OXGR1, OXLD1, OXNAD1, OXT, OXTR, P2RX4, P2RY2, P3H4, P4HA3, PAAF1, PABPC1L, PABPC3, PABPC4L, PACC1,
PACS2, PACSIN2, PAF1, PAFAH1B3, PAFAH2, PAGR1, PAICS, PAIP2B, PAK1, PAK6-AS1, PALB2, PALM2AKAP2, PAM16, PAN2, PAN3, PAN3-AS1, PANK3, PAPOLB, PAPSS2, PAQR3, PAQR5, PAQR8, PAQR9, PARD3B, PARD6B,
PARG, PARP2, PARP3, PARP9, PARPBP, PARS2, PASK, PATJ, PATL1, PAXIP1, PAXX, PBK, PBXIP1, PC, PCBD2, PCBP1, PCBP1-AS1, PCBP4, PCCB, PCDH10, PCDHA13, PCDHA6, PCDHB9, PCED1A, PCGF6,
PCLAF, PCNT, PCNX1, PCNX2, PCOTH, PCSK1, PDAP1, PDCD10, PDCD11, PDCD2, PDCD2L, PDCL3, PDE1C, PDE4A, PDE4B, PDE7A, PDE8B, PDE9A, PDGFA, PDHA1, PDHB, PDIA4, PDIA6, PDIK1L, PDLIM3,
PDRG1, PDSS1, PDSS2, PDXDC1, PDXDC2P-NPIPB14P, PDZD11, PDZD9, PEAK3, PEBP1, PEF1, PEG10, PEMT, PENK, PEPD, PES1, PET100, PEX1, PEX10, PEX11A, PEX11G, PEX12, PEX13, PEX26, PEX3, PEX39,
PEX5L, PEX7, PFKFB3, PFKM, PFN4, PGAM5, PGAP1, PGAP3, PGBD2, PGGHG, PGGT1B, PGLS, PGM2, PGM2L1, PGM5P2, PGPEP1, PHAF1, PHB1, PHB2, PHC1, PHETA1, PHF1, PHF10, PHF11, PHF19,
PHF20L1, PHF5A, PHF7, PHKA1, PHKB, PHLDA2, PHOSPHO1, PHPT1, PHTF1, PHTF2, PHYHIPL, PIAS2, PIBF1, PICK1, PIDD1, PIEZO2, PIGA, PIGB, PIGF, PIGG, PIGH, PIGK, PIGP, PIGU, PIGV,
PIGX, PIGY, PIGZ, PIH1D2, PIK3R2, PIK3R6, PILRB, PIMREG, PINX1, PIP4K2C, PIP5K1B, PIP5KL1, PIPOX, PITHD1, PITPNA, PITPNC1, PITPNM3, PITRM1, PITX3, PJA1, PKD1, PKD2L2, PKHD1L1, PKMYT1, PKN1,
PLA2R1, PLAAT4, PLAG1, PLAGL1, PLBD1, PLCB2, PLCE1, PLCXD3, PLD1, PLEK2, PLEKHA5, PLEKHD1, PLEKHH1, PLEKHH3, PLEKHM1P1, PLEKHM3, PLGRKT, PLK1, PLK4, PLLP, PLOD3, PLPP4, PLPPR1, PLPPR5, PLRG1,
PLS1, PLXNA3, PLXNC1, PM20D1, PMAIP1, PMEL, PMF1, PMF1-BGLAP, PML, PMM2, PMPCB, PMS1, PMS2, PMS2P4, PMVK, PNMA2, PNMA8A, PNPLA7, PNPO, PNPT1, POC1A, PODN, POLA1, POLA2, POLD2,
POLD3, POLD4, POLDIP2, POLE, POLE3, POLH, POLL, POLQ, POLR1A, POLR1C, POLR1D, POLR1H, POLR2B, POLR2D, POLR2F, POLR2I, POLR2J, POLR2J3, POLR2J4, POLR2K, POLR3C, POLR3D, POLR3E, POLR3F, POLR3H,
POLR3K, POM121C, POM121L2, POMK, POMT2, POMZP3, PON3, POP1, POP4, POPDC1, POPDC3, PORCN, POT1, POU2AF1, POU2AF3, POU6F1, PPARA, PPDPF, PPDPFL, PPFIA2, PPFIBP2, PPHLN1, PPIB, PPIC, PPID,
PPIE, PPIEL, PPIL1, PPIL3, PPIL6, PPM1B, PPM1J, PPM1L, PPME1, PPP1R14C, PPP1R26, PPP1R37, PPP1R3D, PPP1R42, PPP2R3B, PPP2R3C, PPP2R5C, PPP2R5E, PPP4R1L, PPP4R4, PPP6R2, PPTC7, PPWD1, PRC1, PRDM10,
PRDM14, PRDM15, PRDM2, PRDM5, PRDM6, PRDX3, PRDX4, PRELID2, PRELID3A, PREP, PREPL, PRH1-PRR4, PRICKLE4, PRIM2, PRIMA1, PRKAA2, PRKACB, PRKAG1, PRKAG2, PRKCD, PRKCE, PRKCQ, PRKG1, PRKN, PRKRIP1,
PRMT1, PRMT2IP, PRMT5, PRMT7, PRMT9, PRODH, PROK2, PRORP, PRPF3, PRPF31, PRPF38A, PRPF4, PRPS2, PRR11, PRR13, PRR14, PRR18, PRR29, PRR5, PRR5-ARHGAP8, PRR7, PRRG1, PRRG4, PRRT2, PRRT3,
PRSS12, PRSS30P, PRSS35, PRSS36, PRUNE2, PRXL2A, PRXL2B, PRXL2C, PSAT1, PSD3, PSMA3-AS1, PSMA5, PSMA7, PSMA8, PSMB7, PSMC3IP, PSMC4, PSMC5, PSMD10, PSMD13, PSMD2, PSMD3, PSMD4, PSMD5, PSMD7,
PSME1, PSME2, PSME3IP1, PSMG1, PSMG3, PSRC1, PTAR1, PTCD2, PTCD3, PTCH2, PTCHD4, PTDSS1, PTDSS2, PTGR2, PTGS1, PTH2R, PTK2, PTMS, PTPA, PTPDC1, PTPMT1, PTPN18, PTPN2, PTPN23, PTPRD,
PTRH1, PTRH2, PTRHD1, PUM3, PURG, PUS1, PUS3, PVR, PWP1, PWP2, PWWP2B, PXMP2, PXMP4, PXYLP1, PYCR1, PYCR2, PYROXD1, PYROXD2, QARS, QDPR, QNG1, QPCTL, QRSL1, QSER1, QSOX1,
QTRT1, QTRT2, R3HCC1, R3HCC1L, R3HDM1, R3HDM4, RAB11FIP2, RAB11FIP3, RAB11FIP4, RAB15, RAB23, RAB29, RAB2B, RAB30, RAB38, RAB39B, RAB3C, RAB40B, RAB42, RAB4A, RAB4B, RAB4B-EGLN2, RAB5C, RAB9B, RABEP2,
RABEPK, RABGGTA, RABIF, RABL2A, RABL2B, RABL3, RABL6, RAC3, RACGAP1, RAD1, RAD17, RAD18, RAD21L1, RAD50, RAD51, RAD51AP2, RAD51C, RAD51D, RAD52, RAD54B, RAD54L, RAD9A, RAET1E, RAET1K, RAI14,
RALBP1, RALGDS, RAMAC, RAN, RANBP1, RANBP10, RANBP17, RANBP6, RANGAP1, RANGRF, RAP1GDS1, RAPGEF6, RARRES1, RARS2, RASA1, RASA2, RASGRP1, RASL10B, RASSF6, RASSF7, RASSF8, RAVER2, RBAK, RBAK-RBAKDN, RBBP5,
RBBP7, RBFA, RBFOX2, RBIS, RBKS, RBL1, RBM10, RBM11, RBM20, RBM34, RBM41, RBM42, RBM43, RBM48, RBM7, RBMX2, RBP1, RBPMS2, RBSN, RBX1, RCBTB1, RCC1L, RCE1, RCN2, RCOR3,
RCSD1, RDH11, RECQL, RECQL5, REEP2, REEP3, REEP4, REEP6, RELA, RELL1, RELN, REPIN1, RETREG1, RETREG2, RETSAT, REXO2, RFC2, RFC3, RFC4, RFC5, RFFL, RFK, RFNG, RFT1, RFWD3,
RFX1, RFX3, RFX4, RFX5, RFXANK, RGN, RGS11, RGS17, RGS22, RGS5, RGS7, RGS7BP, RGS9, RGS9BP, RHBDD1, RHBDL2, RHBDL3, RHCG, RHEBL1, RHNO1, RHOD, RHOF, RHOQ, RHOT1, RHOV,
RHPN1, RHPN1-AS1, RIBC2, RIC1, RIC3, RIC8A, RIC8B, RIDA, RIIAD1, RILP, RIMKLA, RIMOC1, RIMS3, RIN3, RING1, RIOK2, RIPPLY3, RMI2, RMND5A, RMND5B, RMP64, RNASE4, RNASEH1, RNASEL, RNASET2,
RND2, RNF112, RNF123, RNF135, RNF139, RNF167, RNF175, RNF180, RNF187, RNF20, RNF212, RNF214, RNF25, RNF32, RNF32-DT, RNF40, RNF43, RNFT2, RNLS, RNPS1, RNU11, RNU4ATAC, RNU6ATAC, RO60, ROBO1,
ROGDI, ROMO1, ROPN1L, ROR2, RPA1, RPA2, RPAP1, RPF2, RPIA, RPL12, RPL15, RPL23AP53, RPL23AP7, RPL23AP82, RPL26, RPL26L1, RPL27, RPL35, RPL39L, RPL7A, RPL7L1, RPN2, RPP38-DT, RPP40, RPPH1,
RPRD1A, RPRML, RPS12, RPS2, RPS21, RPS23, RPS28, RPS29, RPS2P32, RPS5, RPS6KA2, RPS6KA5, RPS6KA6, RPS6KB1, RPS6KC1, RPSA, RPUSD1, RPUSD3, RPUSD4, RRAGD, RRN3P2, RRP1, RRP15, RRP7A, RRP7BP,
RRP9, RSBN1L, RSL1D1, RSPH1, RSPH14, RSPH4A, RSPRY1, RTF1, RTKN2, RTL10, RTL5, RTL6, RTN1, RTN4IP1, RTRAF, RTTN, RUNX1, RUNX2, RUSC2, RUSF1, RUVBL1, RWDD3, RWDD4, RXFP3, RXYLT1,
RYK, RYR3, S100PBP, SAAL1, SAC3D1, SACK1H, SACS, SAFB, SALL2, SAMD1, SAMD4A, SAMD5, SAMD8, SAMTOR, SANBR, SAP130, SAP18, SAP30BP, SAR1B, SARM1, SARS2, SART1, SASS6, SAT2, SATB2,
SAXO6, SAYSD1, SBDS, SBDSP1, SBK1, SBSPON, SCAF8, SCAI, SCAMP1, SCAMP5, SCAND3, SCARA3, SCARNA16, SCD5, SCLY, SCMH1, SCML1, SCML2, SCN1B, SCN2B, SCN3B, SCN8A, SCNM1, SCNN1B, SCO1,
SCPEP1, SCRIB, SCYL1, SDF2, SDF2L1, SDF4, SDHAF2, SDHAP1, SDHAP2, SDHAP3, SDHD, SDK1, SDK2, SDS, SDSL, SEC11C, SEC14L5, SEC22A, SEC23IP, SEC24C, SEC61A2, SEC61G, SECTM1, SEH1L, SELENOI,
SELENON, SELL, SEMA3A, SEMA4B, SEMA4F, SEMA5B, SEMA6D, SEMA7A, SENP1, SENP2, SENP7, SEPHS1, SEPSECS, SEPTIN10, SEPTIN2, SEPTIN5, SEPTIN7P2, SEPTIN7P9, SEPTIN9, SERAC1, SERF2, SERGEF, SERHL, SERHL2, SERINC4,
SERINC5, SERPINE2, SERPINH1, SERTM1, SETBP1, SETD3, SETD6, SETDB1, SEZ6L, SF3B2, SF3B3, SF3B5, SF3B6, SFMBT1, SFSWAP, SFXN2, SFXN4, SGCZ, SGF29, SGIP1, SGMS1, SGO1, SGO2, SGSH, SGSM1,
SGSM3, SGTB, SH2B1, SH2D4A, SH2D5, SH3BGR, SH3GL1, SH3GL2, SH3GL3, SH3RF3, SHARPIN, SHBG, SHC2, SHC3, SHC4, SHCBP1, SHISA2, SHISA3, SHISAL2A, SHOC2, SHQ1, SHROOM4, SHTN1, SIM2, SIPA1L3,
SIRAL1, SIRPB2, SIRT5, SIRT6, SIT1, SIX5, SKA1, SKA2, SKA3, SKAP1, SKAP2, SKIC3, SKIC8, SKP2, SLAIN1, SLBP, SLC10A3, SLC10A4, SLC10A7, SLC11A2, SLC12A8, SLC12A9, SLC13A5, SLC16A1, SLC16A10,
SLC16A12, SLC16A13, SLC16A4, SLC16A6, SLC16A9, SLC17A5, SLC19A1, SLC19A2, SLC1A1, SLC1A2, SLC22A15, SLC22A17, SLC22A4, SLC25A1, SLC25A11, SLC25A12, SLC25A14, SLC25A16, SLC25A17, SLC25A18, SLC25A19, SLC25A21, SLC25A23, SLC25A27, SLC25A29,
SLC25A40, SLC25A42, SLC25A46, SLC25A48, SLC25A5-AS1, SLC25A6, SLC26A11, SLC26A2, SLC26A5, SLC26A6, SLC27A4, SLC27A6, SLC29A2, SLC2A12, SLC2A13, SLC2A4RG, SLC2A5, SLC30A1, SLC30A6, SLC30A9, SLC33A2, SLC35A1, SLC35A3, SLC35B1, SLC35B4,
SLC35D1, SLC35D3, SLC35D4, SLC35E2A, SLC35E2B, SLC35F1, SLC35F5, SLC35G2, SLC35H1, SLC38A10, SLC38A11, SLC38A12, SLC38A4, SLC38A9, SLC39A1, SLC39A11, SLC39A3, SLC39A9, SLC44A1, SLC44A3, SLC45A3, SLC46A2, SLC47A1, SLC4A11, SLC4A1AP,
SLC4A4, SLC50A1, SLC52A2, SLC60A1, SLC66A1, SLC66A3, SLC6A2, SLC6A20, SLC6A4, SLC6A8, SLC71A1, SLC71A3P, SLC75A1, SLC7A1, SLC7A10, SLC7A11, SLC7A4, SLC7A5P1, SLC7A6, SLC7A6OS, SLC8A1, SLC9A2, SLC9A7, SLC9A7P1, SLC9B1,
SLC9C2, SLC9D1, SLF1, SLFN12, SLFN12L, SLFN13, SLIRP, SLIRP-OT1, SLITRK5, SLMAP, SLPI, SLX9, SMARCC2, SMARCD3, SMARCE1, SMC1B, SMC5, SMC6, SMCO4, SMCR8, SMG7, SMG7-AS1, SMG9, SMIM10, SMIM10L2A,
SMIM10L2B, SMIM11, SMIM13, SMIM15, SMIM19, SMIM20, SMIM26, SMIM29, SMIM8, SMNDC1, SMO, SMOC1, SMPD1, SMPD2, SMPD3, SMUG1, SMYD2, SMYD4, SMYD5, SNAI3, SNAP23, SNAP25, SNAPC2, SNAPC3, SNAR-E,
SNCAIP, SNCB, SNF8, SNHG10, SNHG11, SNHG4, SNORA13, SNORA14B, SNORA21, SNORA50C, SNORA67, SNORA71D, SNORA78, SNORD116-8, SNORD12B, SNORD15A, SNORD2, SNORD25, SNORD26, SNORD27, SNORD45C, SNORD46, SNORD50A, SNORD58A, SNORD58B,
SNORD59A, SNPH, SNRNP200, SNRNP25, SNRNP35, SNRNP40, SNRPA1, SNRPB2, SNRPC, SNRPD1, SNRPD2, SNRPD3, SNRPE, SNTA1, SNU13, SNW1, SNX1, SNX15, SNX17, SNX19, SNX24, SNX29, SNX30, SNX32, SNX4,
SNX5, SNX6, SNX7, SOCS4, SOD3, SON, SORD, SORL1, SOWAHB, SOWAHC, SOWAHD, SOX21, SOX30, SOX5, SP140L, SP2, SPA17, SPACA9, SPAG17, SPAG5-AS1, SPAG7, SPAST, SPATA2, SPATA24, SPATA33,
SPATA4, SPATA7, SPC24, SPC25, SPCS1, SPDYA, SPEF2, SPG21, SPHK1, SPICE1, SPIDR, SPIN2A, SPIN2B, SPINK2, SPIRE1, SPIRE2, SPNS1, SPOCK3, SPON2, SPOUT1, SPRING1, SPRY3, SPRYD3, SPRYD4, SPRYD7,
SPSB2, SPSB3, SPSB4, SPTLC1, SPTSSB, SPTY2D1, SRBD1, SRCAP, SRD5A3, SREBF2, SREK1IP1, SRFBP1, SRGAP1, SRGAP2B, SRP19, SRP54, SRP72, SRPK2, SRPRA, SRSF11, SRSF9, SRXN1, SSBP1, SSBP3, SSH2,
SSNA1, SSR4, SSRP1, SSU72, SSX2IP, ST20-AS1, ST20-MTHFS, ST3GAL1, ST3GAL3, ST6GALNAC2, ST7-AS1, ST7-OT4, ST8SIA5, ST8SIA6, STAC2, STAG3, STAG3L4, STAM, STAMBP, STAR, STARD10, STARD4, STAT2, STAT6, STAU2,
STEAP1B, STIL, STIMATE, STIMATE-MUSTN1, STK11IP, STK24, STK25, STK26, STK32A, STK32B, STK32C, STK33, STK36, STMP1, STOML2, STON1, STON1-GTF2A1L, STPG1, STPG2, STRADA, STRADB, STRBP, STRIP1, STRIP2, STRN,
STT3A, STX16, STX16-NPEPL1, STX17, STX18, STX4, STX8, STXBP4, STXBP6, STYK1, SUCLG1, SUGP2, SUGT1, SULF1, SULT1A1, SULT1A2, SULT1C4, SUMO3, SUOX, SUPT20H, SUPT3H, SUPT4H1, SUPT6H, SUPT7L, SURF1,
SURF2, SUSD1, SUSD4, SUV39H1, SV2C, SVBP, SVIL, SVIP, SWI5, SWSAP1, SWT1, SYBU, SYCE2, SYCP1, SYDE1, SYF2, SYMPK, SYN2, SYNC, SYNDIG1, SYNGR4, SYNJ1, SYNJ2, SYNJ2BP, SYNJ2BP-COX16,
SYP, SYPL2, SYT10, SYT17, SYT6, SZT2, TAB3, TACC3, TACO1, TACR3, TADA1, TADA2A, TADA3, TAF12, TAF1A, TAF2, TAF3, TAF4, TAF6L, TAF9B, TAFA4, TAMM41, TAPBPL, TARBP1, TARS1,
TARS2, TARS3, TASP1, TATDN3, TBC1D1, TBC1D16, TBC1D19, TBC1D31, TBC1D7, TBC1D8, TBC1D8B, TBC1D9B, TBCB, TBCD, TBCE, TBKBP1, TBX1, TBX20, TBXA2R, TBXT, TCEAL3, TCEAL8, TCEANC2, TCF24, TCF3,
TCF7, TCFL5, TCN2, TCOF1, TCTN1, TCTN2, TDG, TDP1, TDP2, TDRKH, TEC, TECPR1, TEDC2, TEKT1, TEKT2, TEKT3, TEKT4P2, TELO2, TENT5B, TEP1, TEPSIN, TERF1, TESK1, TEX9, TFAM,
TFAP2C, TFAP2E, TFAP4, TFB1M, TFCP2, TFIP11, TFPT, TGFA, TGIF1, TGIF2-RAB5IF, THADA, THAP1, THAP10, THAP12, THAP4, THAP5, THAP7, THAP7-AS1, THAP8, THEM6, THG1L, THNSL1, THNSL2, THOC3, THOC5,
THOC7, THSD1P1, THUMPD2, THUMPD3, TIAM1, TICRR, TIGAR, TIGD5, TIGD6, TIMCC, TIMM10, TIMM13, TIMM17B, TIMM21, TIMM22, TIMM23, TIMM29, TIMM44, TIMM8A, TIMM8B, TIMM9, TIPIN, TIPRL, TIRAP, TKFC,
TLCD1, TLCD3A, TLCD4-RWDD3, TLE2, TLK2, TLR3, TLR5, TLR6, TM2D1, TM2D3, TM9SF1, TMA16, TMC5, TMCO1, TMCO4, TMED1, TMED2, TMED4, TMED8, TMEFF1, TMEFF2, TMEM101, TMEM106B, TMEM107, TMEM108,
TMEM116, TMEM121B, TMEM126A, TMEM127, TMEM128, TMEM132C, TMEM132E, TMEM138, TMEM141, TMEM143, TMEM147, TMEM14C, TMEM150C, TMEM154, TMEM160, TMEM161A, TMEM167A, TMEM17, TMEM171, TMEM176A, TMEM177, TMEM179B, TMEM18, TMEM181, TMEM182,
TMEM183A, TMEM183BP, TMEM184C, TMEM203, TMEM205, TMEM209, TMEM219, TMEM220, TMEM221, TMEM223, TMEM229B, TMEM232, TMEM234, TMEM244, TMEM25, TMEM250, TMEM256, TMEM256-PLSCR3, TMEM258, TMEM266, TMEM267, TMEM33, TMEM39B, TMEM41B, TMEM42,
TMEM44, TMEM45A, TMEM50A, TMEM50B, TMEM52, TMEM53, TMEM54, TMEM59, TMEM60, TMEM63B, TMEM67, TMEM80, TMEM86A, TMEM87A, TMEM87B, TMEM9, TMEM97, TMEM9B, TMLHE, TMPO, TMPPE, TMPRSS12, TMPRSS5, TMSB15A, TMSB15B,
TMSB4X, TMTC2, TMTC3, TMTC4, TMUB2, TNFRSF11B, TNFSF15, TNFSF9, TNK1, TNKS2, TNPO3, TOLLIP, TOM1L1, TOM1L2, TOMM20L, TOMM22, TOMM40, TOMM5, TOMM6, TONSL, TOP1MT, TOP2A, TOP2B, TOP3B, TOP6BL,
TOR4A, TOX, TOX4, TP53, TP53BP2, TP53I3, TP53INP1, TP53TG1, TPD52, TPD52L2, TPGS1, TPGS2, TPI1P2, TPK1, TPMT, TPPP, TPR, TPRG1L, TPRKB, TPRN, TPTE2P1, TPTEP1, TPX2, TRABD, TRADD,
TRAF4, TRAF6, TRAIP, TRAK2, TRAM1L1, TRANK1, TRAP1, TRAPPC11, TRAPPC12, TRAPPC13, TRAPPC2, TRAPPC4, TRAPPC8, TRERF1, TRHDE, TRIAP1, TRIM14, TRIM21, TRIM23, TRIM36, TRIM37, TRIM41, TRIM59, TRIM61, TRIM66,
TRIM68, TRIP6, TRIQK, TRMO, TRMT10A, TRMT10B, TRMT10C, TRMT13, TRMT1L, TRMT2A, TRMT2B, TRMT6, TRMT61A, TRNAU1AP, TRNT1, TROAP, TRPA1, TRPC1, TRPC2, TRPC4, TRPC4AP, TRPM7, TRPT1, TRRAP, TRUB2,
TSACC, TSEN15, TSEN2, TSEN34, TSG101, TSHR, TSN, TSNARE1, TSPAN11, TSPAN12, TSPAN17, TSPAN19, TSPAN5, TSPAN8, TSPAN9, TSPYL3, TSR2, TSR3, TSSK6, TTBK2, TTC1, TTC12, TTC13, TTC14, TTC21B,
TTC23L, TTC27, TTC29, TTC3, TTC33, TTC36, TTC4, TTC5, TTC8, TTF2, TTI2, TTK, TTLL1, TTLL12, TTLL4, TTLL5, TTLL6, TTLL7, TTLL9, TTPA, TTPAL, TTYH2, TUBA1B, TUBA4A, TUBA8,
TUBD1, TUBE1, TUBGCP3, TUBGCP5, TUFM, TUT4, TVP23B, TVP23C, TVP23C-CDRT4, TWF1, TWNK, TWSG1, TXN2, TXNDC16, TXNDC17, TXNDC5, TXNDC9, TXNRD2, TYK2, TYMSOS, TYROBP, U2SURP, UBA6, UBAC2-AS1, UBAP2L,
UBE2C, UBE2D4, UBE2E2, UBE2G2, UBE2Q2P1, UBE2R2, UBE2S, UBE2V2, UBE2W, UBFD1, UBL7, UBR4, UBR7, UBTD1, UBTD2, UBXN2A, UBXN7, UBXN8, UCHL1, UCHL3, UEVLD, UFD1, UFL1, UFM1, UFSP1,
UIMC1, ULBP1, ULBP2, ULBP3, ULK3, ULK4, UMPS, UNC119, UNC50, UPF3A, UPF3B, UPP1, UQCC2, UQCC3, UQCC6, UQCR10, UQCR11, UQCRC2, UQCRQ, URB1, URB1-DT, URGCP, URM1, UROD, USE1,
USF2, USP18, USP2, USP20, USP32, USP34, USP4, USP43, USP46, USP48, USP49, USP5, USP51, USP54, USPL1, UTP14A, UTP20, UTP4, UVSSA, UXS1, UXT, VAMP1, VAMP4, VAMP7, VASH1,
VAT1L, VAV2, VAV3, VAX2, VBP1, VCF1, VCF2, VCPKMT, VGLL2, VIPR2, VIRMA, VKORC1, VMA12, VMA21, VMA22, VMAC, VMP1, VPS13B, VPS16, VPS18, VPS26C, VPS28, VPS33A, VPS33B, VPS37D,
VPS41, VPS45, VPS4A, VPS4B, VPS50, VPS53, VPS9D1, VRK2, VRK3, VSIG10, VSTM5, VTI1A, VTRNA1-1, VTRNA1-3, VTRNA2-1, VWA2, VWA3B, VWA5A, VWA5B2, WAC, WARS2, WASF2, WASHC2A, WASHC2C, WASHC3,
WASHC5, WBP11, WBP2, WBP2NL, WBP4, WDFY3, WDFY3-AS2, WDR12, WDR17, WDR18, WDR24, WDR35, WDR37, WDR4, WDR45, WDR48, WDR54, WDR59, WDR5B, WDR6, WDR62, WDR74, WDR75, WDR77, WDR86,
WDR89, WDR90, WDSUB1, WFDC3, WFIKKN2, WHAMMP2, WHAMMP3, WIF1, WIPF2, WIPI1, WNT2, WNT4, WRAP73, WSB2, WSCD1, WWC1, XAB2, XBP1, XK, XPO5, XRCC1, XRCC2, XRCC4, XRCC5, XRCC6,
XTBD1, XXYLT1, YAE1, YBX3P1, YEATS4, YIF1A, YIF1B, YIPF1, YIPF2, YIPF3, YIPF4, YIPF6, YJU2, YJU2B, YPEL3, YWHAH-AS1, ZBBX, ZBED3, ZBED5, ZBED6, ZBED8, ZBTB1, ZBTB17, ZBTB2, ZBTB20,
ZBTB37, ZBTB40, ZBTB42, ZBTB45, ZBTB47, ZBTB48, ZBTB8B, ZC2HC1C, ZC3H10, ZC3H13, ZC3H15, ZC3H18, ZC3H3, ZC3HC1, ZC4H2, ZCCHC17, ZCCHC18, ZCCHC4, ZCCHC9, ZCRB1, ZDHHC13, ZDHHC15, ZDHHC16, ZDHHC17, ZDHHC2,
ZDHHC23, ZDHHC3, ZDHHC4, ZDHHC6, ZDHHC7, ZDHHC8, ZER1, ZFAND2B, ZFAND4, ZFAT, ZFP1, ZFP14, ZFP3, ZFP41, ZFP62, ZFP69, ZFP69B, ZFP90, ZFPL1, ZFTA, ZFYVE1, ZFYVE28, ZHX1-C8orf76, ZHX2, ZIC1,
ZIC3, ZKSCAN2, ZKSCAN8, ZMPSTE24, ZMYM1, ZMYM5, ZMYM6, ZMYND10, ZNF100, ZNF107, ZNF114, ZNF135, ZNF142, ZNF143, ZNF148, ZNF16, ZNF165, ZNF169, ZNF18, ZNF197, ZNF20, ZNF202, ZNF204P, ZNF208, ZNF213,
ZNF214, ZNF215, ZNF219, ZNF23, ZNF232, ZNF235, ZNF239, ZNF24, ZNF25, ZNF250, ZNF251, ZNF252P, ZNF252P-AS1, ZNF273, ZNF276, ZNF28, ZNF286A, ZNF286B, ZNF296, ZNF30, ZNF321P, ZNF331, ZNF333, ZNF334, ZNF337,
ZNF33A, ZNF33B, ZNF343, ZNF362, ZNF365, ZNF37BP, ZNF391, ZNF395, ZNF396, ZNF397, ZNF398, ZNF41, ZNF414, ZNF420, ZNF425, ZNF428, ZNF43, ZNF431, ZNF432, ZNF438, ZNF44, ZNF443, ZNF444, ZNF445, ZNF446,
ZNF451, ZNF468, ZNF473, ZNF484, ZNF487, ZNF488, ZNF490, ZNF491, ZNF492, ZNF496, ZNF502, ZNF513, ZNF519, ZNF524, ZNF554, ZNF556, ZNF559-ZNF177, ZNF561, ZNF563, ZNF565, ZNF569, ZNF573, ZNF576, ZNF579, ZNF583,
ZNF584, ZNF585B, ZNF596, ZNF597, ZNF600, ZNF611, ZNF613, ZNF614, ZNF616, ZNF619, ZNF620, ZNF622, ZNF624, ZNF627, ZNF629, ZNF630, ZNF639, ZNF653, ZNF658, ZNF660, ZNF662, ZNF668, ZNF670, ZNF670-ZNF695, ZNF672,
ZNF674, ZNF69, ZNF695, ZNF696, ZNF70, ZNF700, ZNF702P, ZNF706, ZNF707, ZNF708, ZNF714, ZNF717, ZNF726, ZNF729, ZNF738, ZNF74, ZNF746, ZNF747, ZNF75D, ZNF76, ZNF767P, ZNF774, ZNF777, ZNF778, ZNF781,
ZNF784, ZNF785, ZNF786, ZNF79, ZNF791, ZNF799, ZNF800, ZNF804A, ZNF804B, ZNF808, ZNF81, ZNF815P, ZNF816, ZNF816-ZNF321P, ZNF83, ZNF835, ZNF836, ZNF841, ZNF845, ZNF846, ZNF853, ZNF875, ZNF876P, ZNF878, ZNF93,
ZNF98, ZNF99, ZNG1A, ZNG1C, ZNG1E, ZNHIT1, ZNHIT6, ZPBP, ZPR1, ZRSR2, ZSCAN16, ZSCAN21, ZSCAN22, ZSCAN23, ZSCAN25, ZSCAN31, ZSWIM1, ZSWIM2, ZSWIM3, ZSWIM6, ZSWIM7, ZW10, ZWINT, ZZZ3
